GO term: mitochondrial electron transport, cytochrome c to oxygen
Species: Candida parapsilosis CDC317
Database: Gene Ontology annotations
Description: The transfer of electrons from cytochrome c to oxygen that occurs during oxidative phosphorylation, mediated by the multisubunit enzyme known as complex IV.
Identifier: GO:0006123
Parent terms: is a aerobic electron transport chain; part of mitochondrial ATP synthesis coupled electron transport
Aspect: biological process
Evidence codes: IEA electronic annotation

Genes annotated directly: acts upstream of or within, IEA (7):
- cox3 (cytochrome oxidase subunit 3)
- cox1 (cytochrome oxidase subunit 1;hypothetical protein)
- CPAR2_210500 (uncharacterized protein)
- CPAR2_600370 (cytochrome c oxidase subunit VIb)
- COX13 (cytochrome c oxidase subunit VIa)
- CPAR2_703920 (uncharacterized protein)
- cox2 (cytochrome oxidase subunit 2)
